GRK1 (G protein-coupled receptor kinase 1)
Homo sapiens, KEA3, Cheng.PPI library

Content: binding partners compiled by Cheng and colleagues

Interacting proteins (9):
SNCA, RCVRN, RHO, CAV1, SNCG, SALL1, SNCB, CALM1, PDE6D
